# coenzyme Q depleted WBPhenotype:0001284

Organism: Caenorhabditis elegans
Source: WormEnrichr library RNAi Phenotypes WormBase 2018
Set type: genes associated with a phenotype

Genes (11):
clk-1, coq-1, coq-2, coq-3, coq-4, coq-5, coq-6, coq-8, sdha-1, sdha-2, tag-307
